Relations of Homo sapiens COMMD10 in curated interaction databases, through Pathway Commons

COMMD10 interacts with ACOT9 (IntAct/BioGRID) [PMID 28514442]; CAPZB (BioGRID) [PMID 35271311]; CCDC22 (IntAct/BioGRID) [PMID 23563313, 26344197, 26496610, 28514442, 33961781, 35271311 and 1 more]; CCDC93 (IntAct/BioGRID) [PMID 25355947, 26344197, 26496610, 28514442, 33961781, 35271311 and 1 more]; CNKSR3 (BioGRID) [PMID 33961781]; COMMD1 (IntAct/BioGRID/HPRD) [PMID 15799966, 26344197, 28514442, 33961781, 35271311, 37172566]; COMMD2 (IntAct/BioGRID) [PMID 26344197, 28514442, 33961781, 35271311, 37172566]; COMMD3 (IntAct/BioGRID) [PMID 26186194, 26344197, 28514442, 30833792, 33961781, 37172566]; COMMD4 (IntAct/BioGRID) [PMID 26186194, 28514442, 33961781, 35271311, 37172566]; COMMD5 (IntAct/BioGRID) [PMID 23563313, 26344197, 28514442, 32296183, 33961781, 37172566]; COMMD6 (IntAct/BioGRID) [PMID 23563313, 28514442, 33961781, 35271311, 37172566]; COMMD7 (IntAct/BioGRID) [PMID 22939629, 28514442, 33961781, 37172566]; COMMD8 (IntAct/BioGRID) [PMID 22939629, 28514442, 33961781, 37172566]; COMMD9 (IntAct/BioGRID) [PMID 23563313, 28514442, 33961781, 37172566]; DDX39A (BioGRID) [PMID 32393512]; DENND10 (IntAct/BioGRID) [PMID 28514442, 33961781]; DYNLT2B (IntAct/BioGRID) [PMID 28514442, 33961781]; ENG (IntAct/BioGRID) [PMID 31540324]; FKBP15 (IntAct/BioGRID) [PMID 28514442, 33961781]; FKBP1A (IntAct) [PMID 32814053]; FOS (IntAct) [PMID 32814053]; GATM (IntAct) [PMID 32814053]; HIKESHI (IntAct/BioGRID) [PMID 28514442, 33961781]; HSPA1A (BioGRID) [PMID 32687490]; HSPA1B (BioGRID) [PMID 32687490].
COMMD10 interacts with HSPA7 (BioGRID) [PMID 32687490]; HSPA8 (BioGRID) [PMID 32687490]; INSYN1 (BioGRID) [PMID 33961781]; MAGEA9 (BioGRID) [PMID 33961781]; MAGEA9B (BioGRID) [PMID 33961781]; NFKB1 (IntAct/BioGRID) [PMID 15799966]; NFKB2 (IntAct) [PMID 15799966]; ODAD1 (BioGRID) [PMID 33961781]; OR13G1 (BioGRID) [PMID 33961781]; RAC1 (BioGRID) [PMID 35271311]; RCVRN (BioGRID) [PMID 33961781]; RELA (IntAct/BioGRID) [PMID 15799966, 34047468]; RELB (IntAct/BioGRID) [PMID 15799966]; RHOA (BioGRID) [PMID 35271311]; SCNN1A (BioGRID) [PMID 29997525]; SCNN1B (BioGRID) [PMID 29997525]; SCNN1G (BioGRID) [PMID 29997525]; STMN2 (BioGRID) [PMID 33961781]; TP53RK (IntAct/BioGRID) [PMID 28514442, 33961781]; TPRKB (IntAct/BioGRID) [PMID 28514442]; TRAF7 (IntAct/BioGRID) [PMID 28514442, 33961781]; TRIM13 (IntAct/BioGRID) [PMID 28514442, 33961781]; UQCRC1 (IntAct) [PMID 32814053]; VPS26C (IntAct/BioGRID) [PMID 28514442, 33961781]; VPS29 (IntAct/BioGRID) [PMID 28514442, 33961781, 35271311].
COMMD10 interacts with VPS35L (IntAct/BioGRID) [PMID 28514442, 33961781, 37172566]; WHAMMP3 (BioGRID) [PMID 33961781].
COMMD10 is in a complex with CCDC22 (IntAct/CORUM) [PMID 14681455, 15799966, 25355947, 28544880, 34943955]; CCDC93 (IntAct/CORUM) [PMID 14681455, 15799966, 25355947, 28544880, 34943955]; COMMD1 (IntAct/CORUM) [PMID 14681455, 15799966, 25355947, 28544880, 34943955]; COMMD2 (IntAct/CORUM) [PMID 14681455, 15799966, 25355947, 28544880, 34943955]; COMMD3 (IntAct/CORUM) [PMID 14681455, 15799966, 25355947, 28544880, 34943955]; COMMD4 (IntAct/CORUM) [PMID 14681455, 15799966, 25355947, 28544880, 34943955]; COMMD5 (IntAct/CORUM) [PMID 14681455, 15799966, 25355947, 28544880, 34943955]; COMMD6 (IntAct/CORUM) [PMID 14681455, 15799966, 25355947, 28544880, 34943955]; COMMD7 (IntAct/CORUM) [PMID 14681455, 15799966, 25355947, 28544880, 34943955]; COMMD8 (IntAct/CORUM) [PMID 14681455, 15799966, 25355947, 28544880, 34943955]; COMMD9 (IntAct/CORUM) [PMID 14681455, 15799966, 25355947, 28544880, 34943955]; DENND10 (IntAct) [PMID 14681455, 15799966, 28544880, 34943955]; VPS26C (IntAct) [PMID 14681455, 15799966, 28544880, 34943955]; VPS29 (IntAct) [PMID 14681455, 15799966, 28544880, 34943955]; VPS35L (IntAct/CORUM) [PMID 14681455, 15799966, 25355947, 28544880, 34943955]; WASHC1 (CORUM) [PMID 25355947]; WASHC2C (CORUM) [PMID 25355947].